Organism: Homo sapiens
Source: miEAA, NPInter mature

microRNAs (23):
- hsa-miR-1184
- hsa-miR-130b-3p
- hsa-miR-148b-3p
- hsa-miR-15b-3p
- hsa-miR-192-3p
- hsa-miR-20b-3p
- hsa-miR-217-5p
- hsa-miR-3144-3p
- hsa-miR-3159
- hsa-miR-3182
- hsa-miR-326
- hsa-miR-410-3p
- hsa-miR-4275
- hsa-miR-4279
- hsa-miR-487b-3p
- hsa-miR-582-3p
- hsa-miR-584-5p
- hsa-miR-603
- hsa-miR-7-1-3p
- hsa-miR-7-2-3p
- hsa-miR-767-3p
- hsa-miR-877-3p
- hsa-miR-9-3p

microRNA set: PDHA1
